Organism: Homo sapiens
Source: Enrichr library lncHUB lncRNA Co-Expression
Set type: genes whose expression correlates most with the named gene across public RNA-seq samples
Resource: https://amp.pharm.mssm.edu/lnchub/

Genes (100):
A1CF, AADAC, ABCB4, ABCG5, ABCG8, ADH1A, ADH6, AGMO, AGXT, AHSG, AKNAD1, AKR1C4, ALB, AMBP, ANG, ANGPTL3, APOA2, APOB, APOC1, APOC3, APOC4, APOC4-APOC2, APOH, APOM, AQP9,
ASGR1, C1orf232, C4BPB, CA5A, CABP2, CCER2, CCL16, CDO1, CFHR2, CPB2, CPN2, CYP2D6, CYP2E1, CYP8B1, DCXR, F10, F12, F2, F7, FMO3, FUOM, GALK1, GLYCTK, HAO1, HGD,
HJV, HSD11B1, HSFX3, IGFBP1, IL27, ITIH1, ITIH4, KCNH6, KIF19, KRTAP20-3, LECT2, LHX3, MASP2, MAT1A, MLXIPL, MST1, MTTP, MYO15A, NHLH1, NNAT, NR1I3, NUGGC, OR4K5, OTC, PAH,
PCYT2, PECR, PIPOX, PLA2G12B, PLG, POU4F3, PRAP1, PROC, RBP4, RTP3, SERPINA10, SERPINA4, SERPINC1, SERPIND1, SLC27A5, SLC2A2, SLC30A10, SLC38A3, SMLR1, TFR2, TPTE2, UGT2B10, UPB1, USH2A, ZNF511-PRAP1

Gene list: LINC02127
